# SLC38A1

Organism: Homo sapiens
Source: miEAA, miRTarBase mature

microRNAs (71):
hsa-let-7b-5p hsa-miR-125b-2-3p hsa-miR-1277-5p hsa-miR-1293 hsa-miR-136-5p hsa-miR-142-5p hsa-miR-16-5p hsa-miR-185-5p hsa-miR-205-5p hsa-miR-2113 hsa-miR-215-3p hsa-miR-218-5p hsa-miR-30a-5p hsa-miR-31-3p hsa-miR-3148 hsa-miR-320d hsa-miR-329-5p hsa-miR-335-3p hsa-miR-340-5p hsa-miR-363-5p hsa-miR-3671 hsa-miR-3679-3p hsa-miR-3688-3p hsa-miR-369-3p hsa-miR-374a-5p
hsa-miR-374b-5p hsa-miR-4306 hsa-miR-4317 hsa-miR-4446-5p hsa-miR-4457 hsa-miR-4483 hsa-miR-4517 hsa-miR-4639-5p hsa-miR-4644 hsa-miR-4652-3p hsa-miR-4716-5p hsa-miR-4726-3p hsa-miR-4743-3p hsa-miR-484 hsa-miR-506-5p hsa-miR-513b-5p hsa-miR-5192 hsa-miR-548ag hsa-miR-548ai hsa-miR-548ba hsa-miR-548m hsa-miR-5583-3p hsa-miR-5590-3p hsa-miR-5692b hsa-miR-5692c
hsa-miR-570-3p hsa-miR-570-5p hsa-miR-578 hsa-miR-607 hsa-miR-6074 hsa-miR-6124 hsa-miR-6745 hsa-miR-6748-5p hsa-miR-6756-5p hsa-miR-6766-5p hsa-miR-6773-3p hsa-miR-6804-5p hsa-miR-6832-3p hsa-miR-6847-3p hsa-miR-6868-3p hsa-miR-6880-5p hsa-miR-6888-3p hsa-miR-8076 hsa-miR-877-3p hsa-miR-889-3p hsa-miR-892c-5p
